RNA polymerase II C-terminal domain binding
Bos taurus, Gene Ontology annotations

Binding to the C-terminal domain (CTD) of the largest subunit of RNA polymerase II. The CTD is comprised of repeats of a heptapeptide with the consensus sequence YSPTSPS. The number of repeats varies with the species and a minimum number of repeats is required for RNAP II function.

Identifier: GO:0099122
Synonyms: RNAP II C-terminal binding
Parent terms: is a RNA polymerase II complex binding
Child terms with annotated genes: RNA polymerase II C-terminal domain phosphoserine binding (3)
Aspect: molecular function
Evidence codes: IBA biological aspect of ancestor; IEA electronic annotation

Genes annotated directly (1):
- SCAF1 (SR-related CTD associated factor 1): enables, IBA; IEA

Genes annotated directly: enables, IEA (4):
PCIF1, RPRD1A, RPRD1B, RPRD2

Further genes annotated to more specific terms (2):
SCAF8, SCAF4
